HP_ACCESSORY_ORAL_FRENULUM
Homo sapiens, MSigDB 2026.2.Hs, Human Phenotype Ontology

Accessory oral frenulum. Extra fold of tissue extending from the alveolar ridge to the inner surface of the upper or lower lip. [PMID:19125428]

Exact source: HP:0000191

Members (22):
PRKACB, ZRSR2, KIAA0586, CD96, C2CD3, IFT57, OFD1, CHUK, CPLANE1, IFT140, TCTN3, DDX59, GLI3, SCNM1, DYNC2LI1, PRKACA, NEK1, HYAL2, EFTUD2, TBC1D32, TELO2, FLNA
